Organism: Homo sapiens
Source: Human Reference Atlas ASCT+B tables
Organ: prostate female
References: DOI: 10.1002/path.5751

Gene markers (3):
- DLK1 (delta like non-canonical Notch ligand 1)
- MYF5 (myogenic factor 5)
- ACTA2 (actin alpha 2, smooth muscle)

Cell type: Myosatellite skeletal muscle cell, prostate female
Located in: female external urethral sphincter
